Organism: Homo sapiens
Source: Harmonizome dataset GO Molecular Function Annotations 2025
Set type: molecular function
Association: gene-molecular function associations from curated gene annotations
Measurement: association by literature curation

Genes (11):
- ACADL (acyl-CoA dehydrogenase long chain)
- TECR (trans-2,3-enoyl-CoA reductase)
- GCDH (glutaryl-CoA dehydrogenase)
- ACADSB (acyl-CoA dehydrogenase short/branched chain)
- ACAD11 (acyl-CoA dehydrogenase family member 11)
- ACADVL (acyl-CoA dehydrogenase very long chain)
- ACADM (acyl-CoA dehydrogenase medium chain)
- ACAD10 (acyl-CoA dehydrogenase family member 10)
- ACADS (acyl-CoA dehydrogenase short chain)
- ACAD8 (acyl-CoA dehydrogenase family member 8)
- ACAD9 (acyl-CoA dehydrogenase family member 9)

Set: acyl-CoA dehydrogenase activity
Catalysis of the reaction: acyl-CoA + acceptor = 2,3-dehydroacyl-CoA + reduced acceptor. (Gene Ontology, GO_0003995)
Link: http://amigo.geneontology.org/amigo/term/GO:0003995
